Organism: Homo sapiens
Source: miEAA, miRPathDB GO Biological process mature

microRNAs (25):
hsa-miR-92b-3p, hsa-miR-29a-3p, hsa-miR-148a-3p, hsa-miR-125b-5p, hsa-miR-363-3p, hsa-miR-130b-3p, hsa-miR-155-5p, hsa-miR-6804-5p, hsa-miR-93-5p, hsa-miR-3619-3p, hsa-miR-32-5p, hsa-miR-186-5p, hsa-miR-6887-5p, hsa-miR-6820-5p, hsa-miR-25-3p, hsa-miR-21-5p, hsa-miR-605-3p, hsa-miR-3201, hsa-miR-152-3p, hsa-miR-367-3p, hsa-let-7b-5p, hsa-miR-34b-5p, hsa-miR-4791, hsa-miR-34c-5p, hsa-miR-92a-3p

microRNA set: nuclear-transcribed mRNA poly(A) tail shortening
